Organism: Mus musculus
Source: miEAA, miRTarBase mature

microRNAs (13):
- mmu-miR-24-3p
- mmu-miR-466k
- mmu-miR-541-5p
- mmu-miR-466i-5p
- mmu-miR-466d-5p
- mmu-let-7b-5p
- mmu-miR-1187
- mmu-miR-466a-5p
- mmu-miR-466e-5p
- mmu-miR-466l-5p
- mmu-miR-466p-5p
- mmu-miR-181a-5p
- mmu-miR-26a-5p

microRNA set: Apba1
